# positive regulation of calcium ion import

Organism: Homo sapiens
Source: Harmonizome dataset GO Biological Process Annotations
Set type: biological process
Association: gene-biological process associations from curated gene annotations
Measurement: association by literature curation

Any process that increases the rate, frequency, or extent of the directed movement of calcium ions into a cell or organelle. (Gene Ontology, GO_0090280)

Genes (15):
- CASK (calcium/calmodulin dependent serine protein kinase)
- CCL2 (C-C motif chemokine ligand 2)
- CCL3 (C-C motif chemokine ligand 3)
- CRH (corticotropin releasing hormone)
- CXCL12 (C-X-C motif chemokine ligand 12)
- GCG (glucagon)
- GRM6 (glutamate metabotropic receptor 6)
- LGALS3 (galectin 3)
- PDGFB (platelet derived growth factor subunit B)
- PDGFRB (platelet derived growth factor receptor beta)
- STC1 (stanniocalcin 1)
- TRPV2 (transient receptor potential cation channel subfamily V member 2)
- TRPV3 (transient receptor potential cation channel subfamily V member 3)
- UCN (urocortin)
- ZP3 (zona pellucida glycoprotein 3)

Link: http://amigo.geneontology.org/amigo/term/GO:0090280
